Organism: Homo sapiens
Source: GenCC gene-disease validity submissions

Genes (1):
- LAMA3 (laminin subunit alpha 3): strong (autosomal recessive, PanelApp Australia) PMID:7633458 PMID:8530087

Disease: epidermolysis bullosa, junctional 2B, severe
Identifier: MONDO:0030747
